Compound: Mibefradil dihydrochloride
Species: Homo sapiens
Database: DSigDB
Evidence: PubChem bioassay activity

Targets (6):
- AR (androgen receptor): Potency 7.4978 uM
- CYP19A1 (cytochrome P450 family 19 subfamily A member 1): Potency 13.3332 uM
- HTT (huntingtin): Potency 7.9433 uM
- KCNH2 (potassium voltage-gated channel subfamily H member 2): Potency 2.2387 uM
- NPSR1 (neuropeptide S receptor 1): Potency 10.0 uM
- TDP1 (tyrosyl-DNA phosphodiesterase 1): Potency 1.4963 uM; Potency 2.6609 uM
